Organism: Homo sapiens
Source: miEAA, TransmiR Transcription factors precursor

microRNAs (324):
hsa-mir-101-1 hsa-mir-10392 hsa-mir-10396a hsa-mir-10399 hsa-mir-103a-1 hsa-mir-10527 hsa-mir-10a hsa-mir-1183 hsa-mir-1184-1 hsa-mir-1202 hsa-mir-1203 hsa-mir-12124 hsa-mir-12125 hsa-mir-12136 hsa-mir-1225 hsa-mir-1236 hsa-mir-1243 hsa-mir-1252 hsa-mir-1255b-2 hsa-mir-1258 hsa-mir-1260b hsa-mir-1266 hsa-mir-1270 hsa-mir-1278 hsa-mir-1281
hsa-mir-1293 hsa-mir-1295b hsa-mir-1297 hsa-mir-1302-10 hsa-mir-1302-11 hsa-mir-1302-2 hsa-mir-1302-3 hsa-mir-1302-5 hsa-mir-1322 hsa-mir-1343 hsa-mir-139 hsa-mir-146b hsa-mir-152 hsa-mir-153-1 hsa-mir-1537 hsa-mir-1539 hsa-mir-155 hsa-mir-1825 hsa-mir-1843 hsa-mir-187 hsa-mir-198 hsa-mir-2052 hsa-mir-208a hsa-mir-2110 hsa-mir-218-2
hsa-mir-2278 hsa-mir-23b hsa-mir-24-1 hsa-mir-27b hsa-mir-2909 hsa-mir-3115 hsa-mir-3117 hsa-mir-3121 hsa-mir-3122 hsa-mir-3133 hsa-mir-3140 hsa-mir-3150a hsa-mir-3150b hsa-mir-3151 hsa-mir-3153 hsa-mir-3166 hsa-mir-3167 hsa-mir-3173 hsa-mir-3175 hsa-mir-3180-1 hsa-mir-3180-2 hsa-mir-3180-3 hsa-mir-3180-4 hsa-mir-3180-5 hsa-mir-3181
hsa-mir-3194 hsa-mir-3199-2 hsa-mir-340 hsa-mir-342 hsa-mir-34b hsa-mir-34c hsa-mir-3610 hsa-mir-3614 hsa-mir-3616 hsa-mir-3620 hsa-mir-3646 hsa-mir-3648-2 hsa-mir-3650 hsa-mir-3651 hsa-mir-3654 hsa-mir-3661 hsa-mir-3662 hsa-mir-3666 hsa-mir-3671 hsa-mir-3675 hsa-mir-3678 hsa-mir-3682 hsa-mir-3684 hsa-mir-3688-2 hsa-mir-3909
hsa-mir-3912 hsa-mir-3920 hsa-mir-3938 hsa-mir-3939 hsa-mir-3942 hsa-mir-3943 hsa-mir-4253 hsa-mir-4263 hsa-mir-4300 hsa-mir-4306 hsa-mir-4315-1 hsa-mir-4315-2 hsa-mir-4317 hsa-mir-4324 hsa-mir-4421 hsa-mir-4422 hsa-mir-4427 hsa-mir-4428 hsa-mir-4434 hsa-mir-4453 hsa-mir-4458 hsa-mir-4469 hsa-mir-4470 hsa-mir-4477b hsa-mir-4482
hsa-mir-4485 hsa-mir-4486 hsa-mir-4497 hsa-mir-4501 hsa-mir-4503 hsa-mir-4504 hsa-mir-4509-1 hsa-mir-4512 hsa-mir-4515 hsa-mir-4540 hsa-mir-4632 hsa-mir-4633 hsa-mir-4634 hsa-mir-4644 hsa-mir-4651 hsa-mir-4653 hsa-mir-4657 hsa-mir-4660 hsa-mir-4666a hsa-mir-4671 hsa-mir-4677 hsa-mir-4681 hsa-mir-4696 hsa-mir-4699 hsa-mir-4720
hsa-mir-4721 hsa-mir-4723 hsa-mir-4724 hsa-mir-4727 hsa-mir-4730 hsa-mir-4735 hsa-mir-4737 hsa-mir-4744 hsa-mir-4760 hsa-mir-4766 hsa-mir-4767 hsa-mir-4779 hsa-mir-4781 hsa-mir-4782 hsa-mir-4786 hsa-mir-4801 hsa-mir-4802 hsa-mir-4804 hsa-mir-484 hsa-mir-486-1 hsa-mir-488 hsa-mir-489 hsa-mir-491 hsa-mir-499a hsa-mir-5001
hsa-mir-5004 hsa-mir-5006 hsa-mir-5009 hsa-mir-5010 hsa-mir-5091 hsa-mir-5092 hsa-mir-5094 hsa-mir-5191 hsa-mir-548ar hsa-mir-548as hsa-mir-548at hsa-mir-548bb hsa-mir-548h-3 hsa-mir-548j hsa-mir-548o-2 hsa-mir-550a-1 hsa-mir-550a-2 hsa-mir-551b hsa-mir-552 hsa-mir-553 hsa-mir-5572 hsa-mir-5581 hsa-mir-5585 hsa-mir-5588 hsa-mir-562
hsa-mir-567 hsa-mir-5692a-1 hsa-mir-5695 hsa-mir-5696 hsa-mir-570 hsa-mir-5701-1 hsa-mir-572 hsa-mir-574 hsa-mir-577 hsa-mir-578 hsa-mir-580 hsa-mir-582 hsa-mir-584 hsa-mir-585 hsa-mir-586 hsa-mir-588 hsa-mir-591 hsa-mir-593 hsa-mir-600 hsa-mir-601 hsa-mir-603 hsa-mir-605 hsa-mir-606 hsa-mir-6068 hsa-mir-6081
hsa-mir-6090 hsa-mir-6125 hsa-mir-616 hsa-mir-617 hsa-mir-618 hsa-mir-623 hsa-mir-630 hsa-mir-636 hsa-mir-643 hsa-mir-644a hsa-mir-6500 hsa-mir-6502 hsa-mir-6504 hsa-mir-6506 hsa-mir-6508 hsa-mir-6509 hsa-mir-6511a-1 hsa-mir-6511b-1 hsa-mir-653 hsa-mir-658 hsa-mir-659 hsa-mir-663a hsa-mir-663b hsa-mir-664a hsa-mir-664b
hsa-mir-6728 hsa-mir-6738 hsa-mir-6739 hsa-mir-6743 hsa-mir-6755 hsa-mir-6758 hsa-mir-6759 hsa-mir-6761 hsa-mir-6770-1 hsa-mir-6770-3 hsa-mir-6774 hsa-mir-6778 hsa-mir-6780a hsa-mir-6780b hsa-mir-6781 hsa-mir-6796 hsa-mir-6802 hsa-mir-6803 hsa-mir-6804 hsa-mir-6807 hsa-mir-6810 hsa-mir-6811 hsa-mir-6816 hsa-mir-6817 hsa-mir-6818
hsa-mir-6823 hsa-mir-6826 hsa-mir-6828 hsa-mir-6829 hsa-mir-6831 hsa-mir-6836 hsa-mir-6842 hsa-mir-6844 hsa-mir-6850 hsa-mir-6852 hsa-mir-6853 hsa-mir-6854 hsa-mir-6855 hsa-mir-6856 hsa-mir-6859-1 hsa-mir-6859-3 hsa-mir-6862-1 hsa-mir-6862-2 hsa-mir-6864 hsa-mir-6865 hsa-mir-6868 hsa-mir-6869 hsa-mir-6874 hsa-mir-6889 hsa-mir-7111
hsa-mir-7150 hsa-mir-7705 hsa-mir-7853 hsa-mir-7855 hsa-mir-7973-2 hsa-mir-8064 hsa-mir-8072 hsa-mir-8075 hsa-mir-8076 hsa-mir-8078 hsa-mir-8082 hsa-mir-8089 hsa-mir-877 hsa-mir-922 hsa-mir-933 hsa-mir-941-1 hsa-mir-941-2 hsa-mir-941-3 hsa-mir-941-4 hsa-mir-941-5 hsa-mir-944 hsa-mir-95 hsa-mir-9899 hsa-mir-9901

microRNA set: TET2
